Organism: Mus musculus
Source: Rat Genome Database disease ontology annotations
Evidence codes: IEP expression pattern; IMP mutant phenotype; ISO sequence orthology

Genes annotated directly (6):
- Tlr2 (toll-like receptor 2): severity, IMP PMID:19179417
- Mx1 (MX dynamin-like GTPase 1): ISO PMID:28077283
- Lcn2 (lipocalin 2): IEP PMID:16153241
- Tnf (tumor necrosis factor): ISO PMID:8302123
- Il17a (interleukin 17A): IEP PMID:22384827
- Cd86 (CD86 antigen): IEP PMID:16861672

Further genes annotated to more specific terms (90):
- Alox5 (arachidonate 5-lipoxygenase)
- Hc (hemolytic complement)
- Irak3 (interleukin-1 receptor-associated kinase 3)
- Aqp4 (aquaporin 4)
- Gapdh (glyceraldehyde-3-phosphate dehydrogenase)
- Cysltr1 (cysteinyl leukotriene receptor 1)
- Masp2 (MBL associated serine protease 2)
- Twist1 (twist basic helix-loop-helix transcription factor 1)
- Cxcl9 (C-X-C motif chemokine ligand 9)
- Acta2 (actin alpha 2, smooth muscle, aorta)
- Cysltr2 (cysteinyl leukotriene receptor 2)
- Cd36 (CD36 molecule)
- Mapk3 (mitogen-activated protein kinase 3)
- Cfh (complement component factor h)
- Lamp1 (lysosomal-associated membrane protein 1)
- Tlr9 (toll-like receptor 9)
- Ifng (interferon gamma)
- Cd209b (CD209b antigen)
- Gsn (gelsolin)
- Socs1 (suppressor of cytokine signaling 1)
- Ido1 (indoleamine 2,3-dioxygenase 1)
- C3 (complement component 3)
- Il15ra (interleukin 15 receptor, alpha chain)
- Il27 (interleukin 27)
- Crhr1 (corticotropin releasing hormone receptor 1)
- Col3a1 (collagen, type III, alpha 1)
- Hmox1 (heme oxygenase 1)
- Lepr (leptin receptor)
- Adam17 (a disintegrin and metallopeptidase domain 17)
- Icam1 (intercellular adhesion molecule 1)
- Ripk3 (receptor-interacting serine-threonine kinase 3)
- Ntrk2 (neurotrophic tyrosine kinase, receptor, type 2)
- Lef1 (lymphoid enhancer binding factor 1)
- Itgb2 (integrin beta 2)
- Sirt1 (sirtuin 1)
- Vcam1 (vascular cell adhesion molecule 1)
- H2-Eb1 (histocompatibility 2, class II antigen E beta)
- Zeb2 (zinc finger E-box binding homeobox 2)
- Aicda (activation-induced cytidine deaminase)
- Pdcd1 (programmed cell death 1)
- Bax (BCL2-associated X protein)
- Sting1 (stimulator of interferon response cGAMP interactor 1)
- Lgals3 (lectin, galactose binding, soluble 3)
- H2-Aa (histocompatibility 2, class II antigen A, alpha)
- Cd14 (CD14 antigen)
- Il6 (interleukin 6)
- Zeb1 (zinc finger E-box binding homeobox 1)
- Sele (selectin, endothelial cell)
- Nod2 (nucleotide-binding oligomerization domain containing 2)
- Mmp9 (matrix metallopeptidase 9)
- Rela (Rela proto-oncogene, NFKB subunit)
- Igf1 (insulin-like growth factor 1)
- Il15 (interleukin 15)
- Mbl2 (mannose-binding lectin (protein C) 2)
- Mapk1 (mitogen-activated protein kinase 1)
- Chi3l1 (chitinase 3 like 1)
- Hp (haptoglobin)
- Pik3cd (phosphatidylinositol-4,5-bisphosphate 3-kinase catalytic subunit delta)
- Tlr4 (toll-like receptor 4)
- Inhba (inhibin beta-A)
- Marco (macrophage receptor with collagenous structure)
- Nfkbia (nuclear factor of kappa light polypeptide gene enhancer in B cells inhibitor, alpha)
- Defb3 (defensin beta 3)
- Pten (phosphatase and tensin homolog)
- Nos2 (nitric oxide synthase 2, inducible)
- Fcna (ficolin A)
- Trem1 (triggering receptor expressed on myeloid cells 1)
- Tirap (toll-interleukin 1 receptor (TIR) domain-containing adaptor protein)
- Ncr1 (natural cytotoxicity triggering receptor 1)
- Il18 (interleukin 18)
- Mmp2 (matrix metallopeptidase 2)
- Btk (Bruton agammaglobulinemia tyrosine kinase)
- H2-Ab1 (histocompatibility 2, class II antigen A, beta 1)
- Atm (ataxia telangiectasia mutated)
- Gc (vitamin D binding protein)
- Crhr2 (corticotropin releasing hormone receptor 2)
- Camp (cathelicidin antimicrobial peptide)
- Col1a1 (collagen, type I, alpha 1)
- Lgals9 (lectin, galactose binding, soluble 9)
- Cxcl15 (C-X-C motif chemokine ligand 15)
- Cxcl1 (C-X-C motif chemokine ligand 1)
- Serping1 (serine (or cysteine) peptidase inhibitor, clade G, member 1)
- Ccl5 (C-C motif chemokine ligand 5)
- Lep (leptin)
- Snai1 (snail family zinc finger 1)
- Mir155 (microRNA 155)
- Irak4 (interleukin-1 receptor-associated kinase 4)
- Pik3cg (phosphatidylinositol-4,5-bisphosphate 3-kinase catalytic subunit gamma)
- Crp (C-reactive protein, pentraxin-related)
- Sftpd (surfactant associated protein D)

Disease: Streptococcal Infections
Infections with bacteria of the genus STREPTOCOCCUS.
Identifier: DOID:9006844
Synonyms: Streptococcal Infection
Parent terms: is a Gram-Positive Bacterial Infections
Child terms with annotated genes: Streptococcus pneumonia (16); rheumatic fever (25); Pneumococcal Infections (59)
